GO term: Cajal body organization
Species: Mus musculus
Database: Gene Ontology annotations
Description: A process that is carried out at the cellular level which results in the assembly, arrangement of constituent parts, or disassembly of Cajal bodies, nuclear bodies that appear ultrastructurally as a tangle of coiled, electron-dense threads roughly 0.5 micrometers in diameter and are enriched in ribonucleoproteins, and certain general RNA polymerase II transcription factors.
Identifier: GO:0030576
Synonyms: Cajal body organisation
Parent terms: is a nuclear body organization
Aspect: biological process
Evidence codes: IBA biological aspect of ancestor; IEA electronic annotation; IMP mutant phenotype; ISO sequence orthology; ISS sequence or structural similarity

Genes annotated directly (4):
- Uspl1 (ubiquitin specific peptidase like 1): involved in, IEA; ISS; IBA; ISO
- Vrk1 (vaccinia related kinase 1): involved in, ISS; IEA; ISO
- Wrap53 (WD repeat containing, antisense to Trp53): involved in, ISS; IBA; IEA; ISO
- Zpr1 (ZPR1 zinc finger): involved in, IMP PMID:15767679
